GO term: commitment complex
Species: Sus scrofa
Database: Gene Ontology annotations
Description: A spliceosomal complex that is formed by association of the U1 snRNP with the 5' splice site of an unspliced intron in an RNA transcript.
Identifier: GO:0000243
Parent terms: is a U2-type spliceosomal complex
Aspect: cellular component
Evidence codes: IBA biological aspect of ancestor; IEA electronic annotation

Genes annotated directly (1):
- SNRPC (small nuclear ribonucleoprotein polypeptide C): part of, IEA

Genes annotated directly: part of, IBA (4):
SNRPD3 U2AF2 PRPF39 SNRPD1
